Organism: Homo sapiens
Source: Gene Ontology annotations
Aspect: biological process
Evidence codes: IBA biological aspect of ancestor; IEA electronic annotation

Genes annotated directly (6):
- ATP6V1G1 (ATPase H+ transporting V1 subunit G1): involved in, IBA; IEA
- ATP6V1H (ATPase H+ transporting V1 subunit H): involved in, IBA
- ATP6V1G2 (ATPase H+ transporting V1 subunit G2): involved in, IBA; IEA
- ATP6V0A1 (ATPase H+ transporting V0 subunit a1): involved in, IBA; IEA
- CLCN3 (Cl-/H+ antiporter 3): involved in, IBA
- ATP6V1G3 (ATPase H+ transporting V1 subunit G3): involved in, IBA

Genes annotated directly: involved in, IEA (11):
ATP6V1B2, ATP6V1D, ATP6V1B1, ATP6V0C, ATP6V1C1, ATP6V0A4, ATP6V1F, ATP6AP2, ATP6V1A, ATP6V0D1, ATP6AP1

GO term: synaptic vesicle lumen acidification
The acidification of the synaptic vesicle lumen via transport of protons into the vesicle. The resulting electrochemical gradient powers neurotransmitter loading.
Identifier: GO:0097401
Synonyms: synaptic vesicle lumen pH reduction; synaptic vesicle proton loading
Parent terms: is a establishment of localization in cell; is a neuron cellular homeostasis; is a proton transmembrane transport; part of synaptic vesicle maturation; part of synaptic vesicle cycle
